# regulation of cold-induced thermogenesis

Organism: Homo sapiens
Source: Harmonizome dataset GO Biological Process Annotations 2023
Set type: biological process
Association: gene-biological process associations from curated gene annotations
Measurement: association by literature curation

Genes (147):
ADRB3, PER2, OGT, TLE3, FABP5, NR1H2, PHOX2B, NOVA2, BSCL2, GPR3, ATF4, GATM, ACHE, HCRT, APLP2, CAV1, DBH, ESRRG, TRPV2, CMKLR1, ELOVL3, PRLR, PWWP2B, FLCN, PGAM5,
ACTN3, NR1D1, SLN, OXT, UCP1, TLR4, SYK, STK11, NOTCH1, TRPM8, LEP, CCR2, LGALS13, DYNC1H1, MFN2, HSF1, ADAM17, LAMA4, ACADL, PRKAB2, SMARCA4, FH, CXCR4, PLCL1, ADCYAP1,
PRDM16, OMA1, IL4R, HOXC10, PDGFC, APC, KDM6B, IL4, ADIPOR2, GRB10, PPARGC1A, ALDH1A1, ADRB1, DECR1, ACSL1, DOCK7, CEBPB, NR1H3, STAT6, HDAC3, ALPL, ZNF423, LNPEP, IGF1R, IP6K1,
ADRB2, FOXC2, ACOT13, GADD45G, YBX2, PCTP, CIDEA, BMAL1, WNT10B, IL18, GNAS, NOVA1, OXTR, NPR3, MUC1, RB1, G0S2, FGF21, MAP2K6, ARRDC3, THRA, HADHA, KDM1A, PPARGC1B, EHMT1,
PTH2R, ACOT11, NRDC, ACVR2B, EBF2, ZNF516, CNKSR2, PRKAB1, KDM3A, CNOT3, EPAS1, JAK2, PLCL2, MFAP2, ELOVL6, ID1, TSHR, ADAMTS5, CD36, ZBTB7B, TFE3, SCD, LPIN1, VEGFA, LEPR,
SIRT6, GHRL, IL13, FFAR4, ABHD6, DIO2, DDIT3, LGR4, UCP2, ADIPOQ, IRF4, LCN2, SLC25A44, RHEBP1, ADIPOR1, IL15, ALMS1, IL18R1, FABP4, GJA1, CPT2, RBPJ

Link: http://amigo.geneontology.org/amigo/term/GO_0120161
